congenital fibrosis of the extraocular muscles
Caenorhabditis elegans, Alliance of Genome Resources disease annotations

An ocular motility disease that is characterized by the inability to move the eyes in certain directions, droopy eyelids and eyes that are fixed in an abnormal position.

Identifier: DOID:0080143
Synonyms: CFEOM; congenital external ophthalmoplegia; congenital fibrosis of extraocular muscles; congenital fibrosis syndrome; congenital ophthalmoplegia; general fibrosis syndrome
Parent terms: is a physical disorder; is a ocular motility disease; is a ophthalmoplegia; is a Fibrosis
Child terms with annotated genes: congenital fibrosis of the extraocular muscles 1 (1); congenital fibrosis of the extraocular muscles 2 (1); congenital fibrosis of the extraocular muscles 3A (3)
Evidence codes: IEA electronic annotation

Associated genes (6):
- mec-7 (Tubulin beta-1 chain): implicated via orthology, IEA based on TUB2 (Sce)
- ben-1 (Tubulin beta chain): implicated via orthology, IEA based on TUB2 (Sce), Tubb3 (Mmu)
- klp-12 (Kinesin-like protein klp-12): implicated via orthology, IEA based on Kif21a (Mmu)
- tbb-2 (Tubulin beta-2 chain): implicated via orthology, IEA based on TUB2 (Sce), Tubb3 (Mmu)
- tbb-1 (Tubulin beta chain): implicated via orthology, IEA based on TUB2 (Sce), Tubb3 (Mmu)
- tbb-4 (Tubulin beta-4 chain): implicated via orthology, IEA based on TUB2 (Sce)

Further genes annotated to more specific terms (1):
- ceh-17 (Homeobox protein ceh-17)
